# mitochondrial DNA depletion syndrome 12a

Organism: Saccharomyces cerevisiae S288C
Source: Alliance of Genome Resources disease annotations
Evidence codes: IEA electronic annotation

A mitochondrial DNA depletion syndrome that is characterized by severe hypotonia due to mitochondrial dysfunction apparent at birth and has material basis in autosomal dominant inheritance of heterozygous mutation in the solute carrier family 25 member 4 gene on chromosome 4q35.

Associated genes (3):
- AAC1 (ADP/ATP carrier protein AAC1): implicated via orthology, IEA based on SLC25A4 (Hsa)
- AAC3 (ADP/ATP carrier protein AAC3): implicated via orthology, IEA based on SLC25A4 (Hsa)
- PET9 (ADP/ATP carrier protein PET9): implicated via orthology, IEA based on SLC25A4 (Hsa)

Identifier: DOID:0080130
Synonyms: autosomal dominant mitochondrial DNA depletion syndrome-12A; mitochondrial DNA depletion syndrome 12 (cardiomyopathic type); mitochondrial DNA depletion syndrome 12A (cardiomyopathic type) AD; mitochondrial DNA depletion syndrome 12A (cardiomyopathic type), autosomal dominant; MTDPS12A
Parent terms: is a cardiomyopathy; is a autosomal dominant disease; is a mitochondrial DNA depletion syndrome; is a mitochondrial myopathy
